20035825-TableS6a
Homo sapiens, Harmonizome dataset GeneSigDB Published Gene Signatures

Study: PMID:20035825
Link: http://genesigdb.org/genesigdb/signaturedetail.jsp?signatureId=20035825-TableS6a
Set type: PubMedID
Association: gene-PubMedID associations by PubMedID of publication reporting gene signature
Measurement: association by data aggregation

Genes (7):
CYP1A1 CYP2E1 CYP7A1 PLA2G3 SERINC2 SYT5 SYT9
